Set: large central visual field defect
Species: Homo sapiens
Database: Harmonizome dataset HPO Gene-Disease Associations
Link: http://compbio.charite.de/hpoweb/showterm?id=HP:0001129
Set type: phenotype
Association: gene-phenotype associations by mapping disease genes to disease phenotypes
Measurement: association by data aggregation

Genes (7):
- MT-CO1 (mitochondrially encoded cytochrome c oxidase I)
- MT-CO3 (mitochondrially encoded cytochrome c oxidase III)
- MT-CYB (mitochondrially encoded cytochrome b)
- MT-ND1 (mitochondrially encoded NADH dehydrogenase 1)
- MT-ND2 (mitochondrially encoded NADH dehydrogenase 2)
- MT-ND5 (mitochondrially encoded NADH dehydrogenase 5)
- MT-ND6 (mitochondrially encoded NADH dehydrogenase 6)
